Hypertrophic obstructive cardiomyopathy
Homo sapiens, DisGeNET, all sources

UMLS: C4551472
Class: Disease or Syndrome

Score 0.3 or more (25):
- MYBPC3 (myosin binding protein C3)
- MYH7 (myosin heavy chain 7)
- TNNT2 (troponin T2, cardiac type)
- SCO2 (synthesis of cytochrome C oxidase 2)
- RAF1 (Raf-1 proto-oncogene, serine/threonine kinase)
- MYL2 (myosin light chain 2)
- MYL4 (myosin light chain 4)
- MYH6 (myosin heavy chain 6)
- SLC9A1 (solute carrier family 9 member A1)
- FASN (fatty acid synthase)
- GAA (alpha glucosidase)
- HSPB1 (heat shock protein family B (small) member 1)
- HSPD1 (heat shock protein family D (Hsp60) member 1)
- IDH2 (isocitrate dehydrogenase (NADP(+)) 2)
- INS (insulin)
- MYC (MYC proto-oncogene, bHLH transcription factor)
- NDUFS1 (NADH:ubiquinone oxidoreductase core subunit S1)
- NME1 (NME/NM23 nucleoside diphosphate kinase 1)
- POMC (proopiomelanocortin)
- TBCA (tubulin folding cofactor A)
- TP53 (tumor protein p53)
- RASSF1 (Ras association domain family member 1)
- HEY2 (hes related family bHLH transcription factor with YRPW motif 2)
- MYL7 (myosin light chain 7)
- KAT8 (lysine acetyltransferase 8)

Score 0.1 to 0.3 (9):
ACTB ACE LAMP2 PRH1 PRH2 PTPN11 TNNI3 TPM1 PRKAG2

Score below 0.1, mostly text-mined (199):
TNNC1, TTN, AGT, GLA, FHL1, REN, CSRP3, ACTC1, APRT, FXN, MFAP1, PLN, JPH2, AGTR1, IGF1, MTO1, FHOD3, CAV3, DES, EDN1, RYR2, SCO1, SGCD, ACE2, MYH14,
TRIM63, ACTN2, BRAF, CACNA1C, COX15, CRP, DMPK, FHL2, FLNC, HLA-A, HLA-C, HRAS, KRAS, LGALS3, NDUFV2, NOS3, NPPB, MAP2K1, RIT1, SOS1, TGFB1, TTR, SHOC2, TCAP, CHD1L,
PDLIM5, BSCL2, ANKRD1, ATAD3A, RETN, ELAC2, GTPBP3, MIR29A, ACACA, ACADVL, ACTA1, ACTA2, AGTR2, AKT1, ATM, AVP, BRCA1, CALCR, CD59, CMA1, COL1A2, COL4A1, SLC31A1, CRYAB, RCAN1,
DSG2, E2F1, EDN2, ESRRG, FKTN, MTOR, GZMB, HDAC2, PRMT1, IARS1, IGFBP3, IL18, INSR, KARS1, KCNQ1, LMNA, MEF2C, MAP3K11, KMT2A, MMP2, MMP9, MT-CYB, MT-ND1, RNR2, MT-TI,
MYBPC1, MYL3, NCAM1, NPPA, NPR1, NPTX2, NRAP, OPA1, P2RX7, PRKN, PIK3C3, PIK3CA, PIK3CB, PIK3CD, PIK3CG, PPARG, PRB1, PRKAA1, PRKCH, PVALB, RING1, SCD, SCN10A, CCL11, SI,
SLC5A1, SMARCA4, STK11, SURF1, ADAM17, KLF10, TLR4, TNF, TPM2, TPM3, TXN, VCL, VWF, YY1, FZD5, PLA2G7, NR4A3, LZTR1, SMC1A, FZD1, SUCLG1, APLN, MGAM, NOL3, SLC33A1,
PPIG, KDM4A, NOS1AP, BMS1, HCN4, GDF11, MYL9, HTATIP2, AGPAT2, MYL12A, LYVE1, FERMT2, COPS5, MRPL3, MRAS, CRTC1, ITGB1BP2, ACAD9, MYOZ2, ADAM22, TMEM70, QRSL1, IARS2, MRPS22, CCDC47,
VARS2, MRPS14, MRPL44, MUL1, OBSCN, MYPN, TRIM55, NEXN, MYL12B, SMYD1, CBLL2, PCSK9, H19, CAVIN1, COA6, BOLA3, MIR155, MIR20A, COA5, MIR451A, FIQTL1, INS-IGF2, LINC01672, PGR-AS1
